EGR1 (early growth response 1) (part 1 of 6)
Homo sapiens, GTRD 20.06

Method: at least one ChIP-seq meta-cluster of the factor in the promoter, -1000 to +100 bp from the transcription start site

Bound genes (18020):
BRK1, GANAB, ITGB1, PPP1R18, ENSG00000239944, ENSG00000249679, GSK3A, ENSG00000163156, ENSG00000236519, CHIC2, ENSG00000279136, MYZAP, LOC124903629, SSTR3, ZNF575, DPY19L1, LIMD1, PGM2, STMN3, LCN2, CHAF1A, MRPS26, MALAT1, AC023794.6, GLI4,
ENSG00000279886, GTPBP4, RNF121, ZBTB9, LMX1B, DYNLRB1, PFN1, TCAF1, BBOF1, ZNF280B, CENPM, SNN, GYPC, CCDC27, ANKS1B, MIR17HG, GNA11, ZFP36, EBPL, TMEM100, ZMYND10, ZNF254, PDIA5, GRTP1, SERPINA5,
CCDC25, CCDC162P, COL9A2, SMURF2, KCNQ1, MIR199B, SIAE, LINC01503, CRYBB2P1, COBLL1, AL627230.5, CPSF7, KDM3A, QPCT, SEC61B, MAP4K1, CTBP1, Z93241.1, ELOA, DTX4, MIF, DNM1, RFC5, ENSG00000256378, ENSG00000272721,
MIR199A2, MYRIP, FZD8, POPDC1, GNGT1, MTBP, MAP3K4, FAM131C2P, AL138762.1, AC009041.1, PORCN-DT, SMPD2, KLLN, TNF, RDH12, FMC1, AC004702.1, LONP2, CHD7, OST4, SIRT3, NUMBL, ENSG00000281655, SUOX, ENSG00000269303,
MAF, RUSF1, PDGFRA, ENSG00000245750, NDUFS2, METAP1, ZNF271P, DHRS7B, ENSG00000267436, ENSG00000255518, NDUFC2, TLE5, CLCN2, MTPN, BLTP3A, ANKRD26, RNU6-94P, ENSG00000237753, ENSG00000280233, ENSG00000244627, GULP1, ERFL, ENSG00000272888, SIN3B, AC112484.1,
OSR2, SMIM12, PHF20L1, SLCO2B1, SCAI, ADD1, EGLN3, EGLN1, TUBGCP3, CNOT7, SLC9A2, RHOG, LETM2, ENSG00000268173, ENSG00000273259, EIF2S1, LOC101927702, ENSG00000278013, ENSG00000267280, GFI1B, TPM2, RNPC3, FOXA3, MAPK12, FAM167A,
BOD1L1, AL513324.1, MAPK6-DT, RBM45, TKT, RPUSD2, RANBP3, BAMBI, LACTB2, SUMF2, CNIH3, GGA1, WARS1, ENSG00000257489, RORA-AS1, MRPL51, MED13L, ENY2, ENSG00000260282, FUBP1, ZNF658, ENSG00000273571, SFXN2, DEF8, ENSG00000267146,
MANEA, AL591845.1, TRAK1, AC007834.1, ENSG00000271576, ENSG00000257878, B2M, ENSG00000235319, CYP51A1, ARMCX2, MIPEPP3, CALR3, URM1, AC005606.2, AP005264.1, ZKSCAN8, EXT1, LOC105372430, NBDY, AFF4, PSMA3-AS1, CHURC1, TLK2, AL592071.1, SUSD6,
EMSY-DT, METTL25, LOC124906379, AL031432.3, NDUFV2, ITGA9, MILR1, TRNP1, GTF3C5, RHOBTB3, PPP2R5CP, AL162231.2, LINC01526, IFIT1, ANO1, LOC100289230, CD24, ITFG2-AS1, LOC102723305, USP39, CAMSAP2, BCL9L, RTF1, CYFIP1, NSUN5,
PLEKHG3, LOC124900268, ZNF711, ISCU, STARD3, NT5M, KCTD10, AC012508.2, LNCATV, RIOK2, AC111170.1, AL133396.2, AC005837.4, SPATA20, ADPGK, KCNJ11, ENSG00000237854, PIK3R2, GBF1, H3C12, SMCO4, SHPRH, SLC22A31, AC010654.1, RAB3GAP2,
PANK1, CDKL3, RYR1, GALT, STK4-DT, ARID5A, TSPAN32, ABCA6, TMEM198B, CRTAP, UTP6, RPS23, ASAP1, ENSG00000257327, AC011815.1, EIF4A1, CACNA2D1, PALS1, LOC115308161, PRPF40B, DESI2, COL12A1, CDIPTOSP, B4GALT6, RC3H2,
RHOT1, ZCCHC24, DNAJC19, LOC124906892, MPHOSPH9, ENSG00000237004, PIM3, TMCC2, RNA5S6, RXRB, LEMD3, ZNF449, PERM1, BBS5, THAP2, MDM4, RAG1, FAM174C, TIPRL, DOCK4, ATP5MC3, AL162412.1, RNF7, SLC19A1, RPL24,
ENSG00000268889, MIER3, KCND3, SERPINB1, EPM2AIP1, KCNB2, AP000894.4, DCAF8-DT, BMI1, MYL11, ANKRD42, KASH5, MT3, ATP8B1, SPHK1, BMS1P4-AGAP5, TMEM177, MZT2A, SH3BGRL2, DHX29, MOV10L1, ENSG00000248127, KRT80, APPBP2, ZNF235,
ABCF1, ENSG00000250299, MYO9B, ENSG00000234233, ENSG00000241990, MRPL38, LRIG2-DT, MYO5A, LINC00620, AL121829.2, GGH, ENSG00000262831, FAM162A, NPEPPSP1, MRPL49, NTN1, ZNF219, PRMT1, ENSG00000281010, CEP164, RNA5SP190, NUDT22, TUBG2, ENSG00000228393, ZMYM5,
EIF3H, LINC02125, NSUN2, RHOQ, BCKDHB, ENSG00000269054, NAP1L5, PUS1, B3GNT3, TMEM144, THOC1, PKN2, AC011455.1, SPATA31A6, FAM86KP, ENSG00000267750, MTERF2, HAUS5-DT, SNUPN, CD37, LRR1, AC084018.1, RNF150, HACD3, KLRK1-AS1,
DNTTIP1, COLCA1, SLC32A1, PPDPF, SLC26A11, ENSG00000275674, RIC8B, CDCA4, CIMIP6, ZPR1, SYPL2, AGT, ZNF7, RAP1A, MIR194-2HG, DENND5A, SBF2, IQCH, PCNP, PMS2CL, THAP10, CDKN2AIP, ZNF250, ENSG00000225727, ULK1,
REXO2, KIF16B, COX7B, CMYA5, RER1, ERG, ZNF528-AS1, AL359317.1, MRPS31P5, GPR173, ARF3, NAT9, CCT7, ENSG00000254699, MTA1-DT, COG1, ENSG00000268486, ZEB1-AS1, FTSJ3, DENND3-AS1, USP17L24, CNN2, CENPF, FAM227B, ENSG00000259863,
RNMT, GPCPD1, PLTP, HIGD2B, DPYS, ANKRD31, PRRC1, LINC01353, NKAP, ENSG00000272162, PNRC2, TMED1, CKAP2-DT, PTPN13, MTM1, SLC7A8, MAEA, CYP4F22, AC098934.4, ANKIB1, CDR2, SPART-AS1, LINC01132, SRI, RBPMS-AS1,
NLK, ENSG00000255966, KCTD21, IL23A, HYAL2, DCAF17, RPL22, AC053503.5, SERPINA11, AC005332.1, PRMT3, ENSG00000223745, ZSCAN20, MICALL2, FBXO10, SNRNP25, CTNND2, AC104534.1, LOC730338, XRCC1, NR2F6, KBTBD11-OT1, CES1, FAUP4, BRD8,
ABLIM3, ZNF280C, PRDM4, CFAP77, MEIOB, ENSG00000182621, AC135178.4, ARMH3, FBXL4, LINC02983, HAUS3, DALRD3, LOC729532, SLC35H1, ARRDC1-AS1, RELL2, CFAP418-AS1, OTUD7B, ENSG00000269181, ZKSCAN4, AMN, ERCC8, PRDM12, MAP3K20, ALDH6A1,
FAM151B, ZNF367, H2BC5, CKB, TAMM41, TDG, KSR1, SH3RF3, PFKP, URI1, WHSC1L2P, LINC00173, NRXN2, ABCE1, SPATA24, NADK, UBA6, PECAM1, SULT1B1, ADAM15, LEMD1, AC005696.1, HHIP, ATP5F1B, FIG4,
DPF3, DGCR2, PRSS51, TMSB4XP4, PRR36, MTHFR, ITM2B, ARSK, ENSG00000253852, HMMR, AC006058.3, MAPKBP1, KCNK16, ENSG00000245958, DPYSL3, EIF3B, RBBP6, CCDC68, CHPF, ADGRG6, MIR5739, ABCC9, AC078929.1, AC242426.2, PRC1,
AC007221.1, BYSL, AC026401.1, ENSG00000272677, CCDC150, AC090360.1, NDUFS1, IPO9-AS1, CELF1, USP25, ARRDC2, ENSG00000260213, GPN1, APTR, NOTCH2NLA, EPB42, MEA1, LINC01506, C1orf122, ENSG00000269622, UPP1, NUB1, ECHDC2, LINC02590, AC087521.3,
ENSG00000279446, MIR7-3, MINCR, BTBD6, ATP6V0D1-DT, TMEM43, AC017048.2, FLJ46284, PARVA, CD101-AS1, KIAA0319L, PSMB9, SP3, DCTN6-DT, DNAJB2, ENSG00000226644, DNAJC27, CCND3, YPEL5, ENSG00000223749, ENSG00000254706, TIPE3, AC243829.1, ATP6V0E2, MAGEH1,
SPAG5, ENSG00000139323, ALDOC, KCTD20, ENSG00000279619, PPM1E, TTBK2, ENSG00000262810, SYNE1, DDX20, SLC43A3, RNU6-1191P, ZNF93, NAMPT-AS1, SLC35A1, FBXO17, TNFAIP3, CDC123, ARAP1, CHAF1B, TMEM260, RAD23A, CAND2, ENSG00000261259, SEC31B,
ACP1, ENSG00000186448, GPX5, LOC124904642, THUMPD3, NBEAL1, OCEL1, SPTLC2, LFNG, ENSG00000270344, SNAP29, TBC1D19, ENSG00000258474, ZNF460, ENSG00000204003, EFNA3, AKT2, TAB2, CAMKK2, RPL36A, USP36, ELMO2, CACUL1, PLXNC1-AS1, CORO2B,
MSMO1, DNAJC22, MGAT5, CCNL2, GUSBP5, ZEB2, MICOS10, CENPL, AC009570.1, ARL6IP4, LOC105371062, ZNF329, SPRING1, LRATD2, OAZ1, FFAR2, ZNF354C, ATPSCKMT, ENSG00000226243, ARL6IP5, C11orf24, ATOH1, PRADC1, ENSG00000279044, STAT1,
RNU7-143P, AL139384.2, LOC101930276, AC091133.3, C12orf76, FOXN3, CFAP100, LIPA, AC108463.2, ENSG00000182057, ENTPD6, IL7R, TBX15, LINC00870, RO60, SNORD25, ARHGEF16, CDK18, AC100830.2, CCDC28A, ENSG00000223734, RN7SL600P, EEF2KMT, ZNF215, TSN,
GMPR, MED1, TACC2, AC000035.1, BCKDHA, ANKRD12, GDAP1, CCDC43, ZDHHC23, ITPR1-DT, TDRD5, CDC42BPB, LINC01816, AL138966.2, GTF2IP12, PLPP4, HCG15, PRDM1, ENSG00000258072, ZNF518A, EN1, MAU2, SF3B1, HDIP1, R3HDML-AS1,
HMGN4, CRIP2, WDR3, PCBP2P3, CD164L2, GPALPP1, SYK, WDR82, CCDC34, COSMOC, SH2D5, ANKS6, NDUFB2, TMIGD3, PRR16, PYGB, RBM43, ADCYAP1, STIM1, REEP5, NUCLEOLIN, MRPL35, CD33, NPAS3, SSBP4,
TBC1D31, SFMBT1, AC022784.6, AC006026.3, ENSG00000228685, ENSG00000233695, ENSG00000271707, ENSG00000196096, CARS2, ZNF692-DT, LOC105372435, ANKRD44, TRPM1, CHID1, KCNK4, LRATD1, MIR9-1HG, VAMP4, SP140L, SYT12, AIF1, P4HA3, ANKRD18B, CTNNAL1, PTGES2,
EXD1, TPBG, ZNHIT1, PLSCR4, EXOC3L4, PHKA2, ENSG00000229388, SMG5, TOMM34, BEST1, AC068473.5, RHOC, ENSG00000238290, AC087289.5, USP22, PAWRP1, ENSG00000214439, CTNNB1, ENSG00000185960, OR51B5, ABCA8, YDJC, RHOF, NECAP1, FBXO42,
PSENEN, FANCE, AC096920.1, GPC3, FOXO4, PFDN4, ZNF214, INPP5A, PIK3R3, TLCD4, SLITRK2, PRDX5, FAM47E, ATP5PF, ANO7, AC231533.1, AL121892.1, AC139493.2, LINC03053, XKR4-AS1, CTDSP1, SERHL, FEM1C, HEBP2, MS4A13,
ST6GALNAC4, PCID2, EEF1A1, SORCS2, B4GALT5, CGAS, GNB5, ENSG00000254635, ENSG00000145979, TOB1, MIR6722, DHX35, DHFR, ZNFX1, CARD16, RPL17-C18orf32, AGPAT3, AGBL5-AS1, PABIR2, LINC02273, NAA40, PPIP5K2, UGT8, PEX16, TTLL5,
IKZF5, CEP112, ZNF574, GSTM3, DNAL1, MICAL1, NDRG3, UNC80, ENSG00000245156, VPS36, TSNAX-DISC1, OSBPL8, COX7C, ARHGAP11A, S100A2, PTPRR, NEPRO-AS1, IFI35, SLMAP, AC022098.4, ENSG00000255968, IL10RB, TEX28, AC124784.1, ARID2,
CREM, ENSG00000236711, JAG1, ACTR3C, FOXD1, PSKH1, ZNF8-DT, SLC25A47, GSEC, CAPS2, WASF3, DDX6, RHBDL1, STAC, IFT122, DNLZ, ELOVL3, AL662884.1, SLFN12L, CENPE, XRCC4, DNAJC28, ATXN3, FAM111A-DT, ELK1,
C2orf76, XKR6, APP, MIR6781, CLASRP, LINC00492, CEBPA-DT, SLC16A3, ENSG00000272459, AC092944.1, ZNF419, ENSG00000272734, HLX, ENSG00000232879, SPCS3-AS1, WDFY3-AS2, ELMO1, CSTF3-DT, ENSG00000261427, FAM76B, TRIM56, MTFR2, NUP160, PPM1B, AC092068.1,
CDIP1, LOC100420214, ZNF839, POLR1B, PTGER3, ENSG00000234274, PRDM11, DNAJC25, EXTL3-AS1, AC245041.2, HOMER1, U7, CHURC1-FNTB, NDUFA3, FAM135A, DDX43P3, HTRA4, AC091614.1, LOC124904048, ENSG00000249266, MAN1B1, CHRM1, SMARCD3, TWNK, PEG10,
ZNF426, FANK1, PRKAB1, AC015795.1, SPOPL, PTX3, AC016831.1, PAX5, ENSG00000264148, SYNPO, MTERF1, CYB5D2, HSPA2-AS1, SEC24C, TWSG1-DT, ARHGEF26-AS1, TMEM91, SPSB1, CACNG4, DCAF5, ENSG00000185168, ADRA1A, PSMC3P1, CD302, CD79B,
ARL4A, RNU6-1276P, FBXO22, ENSG00000277324, CHILL1, AC015853.2, LOC105372969, ZBTB20, CNBP, KCNN1, SNORD42B, RIN1, ST20, ZNF207, AL138767.1, MORC1, SNORD3J, C6orf141, H2AX, TMOD2, STIL, PKHD1L1, GLIS2, UBE2T, PRAF2,
C6orf62, KLHL36, FGF5, TIMM17B, AL137856.1, ST3GAL6, LOXL2-AS1, ASF1B, PLA2G2A, GBX1, EGLN2, ZNF516, LDLRAP1, TYRO3, CCND2, TIMM23B, AGAP1, RASGRP4, COX6CP5, SCIRT, DUSP18, ARHGEF7, DRC7, ENSG00000280893, LNPK,
LINC00454, ATL3, ENSG00000140650, MRC2, RREB1, ENSG00000263873, GTF2H1, RNU6-993P, ENSG00000266959, TMEM191A, TMEM80, MALSU1, NUS1, CLEC16A, SLC22A16, EFR3B, LINC02029, CPNE1, TOX, NDUFA7, ENSG00000230438, GPS1, LCMT2, AC061961.1, FBXO3,
ENSG00000259984, ENSG00000261220, MSANTD2-AS1, SOCS1, SLC12A1, CDC73, BRPF1, SOX2-OT, MAP1LC3B2, DDX18, ENSG00000274547, ENSG00000215440, PIGQ, AL031670.1, GSDME, TDRD10, STARD5, SLC10A3, TRMT5, COL5A1, RAB18, UPK1B, COL4A2, ZNF500, C5AR1,
ATP6V1H, KANSL2, ENSG00000226942, AC079336.1, PRMT5, EGR3, ZSCAN9, ENSG00000271118, BRI3BP, JMJD1C, NSUN7, PTGR3, TEX38, PFDN5, XYLT1, RRAGC-DT, ENSG00000247317, ZNF480, SNX5, LNP1, E2F3, MIR6720, FAM86C2P, LLPH, PCBP1-AS1,
CTDSPL2, MKRN2, ENSG00000206828, RAB12, PICK1, SLC24A4, AC008641.1, NRG4, TMEM223, MARK1, SOBP, SLC36A4, TMEM30A-DT, DDX41, TRIQK, ACADM, PPP1R13B-DT, ENSG00000279879, TRAPPC3, CDKN2A, HAGH, HAS2-AS1, AC009093.6, MZT1, AC073517.1,
NSG1, LINC01730, CFAP119, GSG1L, GPD2, CHKA, ZNF667, IFTAP, SLC9A3, SLC5A11, BDNF-AS, TTLL13, MTRR, MIR22HG, CD55, MED20, ENSG00000263709, CCDC124, ZNF512B, PARP14, PPHLN1, AL021878.2, ENSG00000268823, ENSG00000258173, SERPINE1,
CDKL5, LINC02901, ENSG00000252139, NLRP6, ITGA2, CEMP1, ALDH3B2, SP8, SPARC, AP5M1, AC008875.1, ARHGAP29, MIR3131, NUP58, TRIM26, MRPL15, DUSP22, MTSS2, NISCH, AC068295.1, SLC9A6, MCMDC2, RPS4X, CA11, ENSG00000283553,
ENSG00000242444, ESRRA, ENSG00000280166, MEST, EVC, CNNM4, DLGAP3, ISLR2-AS1, FNBP1L, ENSG00000231916, ENSG00000275646, EFCAB13, HTT, NFX1, ENSG00000273269, HEY2, CHEK1, MIR759, ENSG00000249673, RFPL2, ADO, DCPH1, MIR4322, PHOSPHO1, AIRIM,
THAP8, LINC01750, DNAI4, CYB561D1, ENSG00000244301, LAMTOR5, HNRNPR, WEE1, ENSG00000255921, LOC124905134, NUDT19, ENSG00000248275, P2RX5, AL592494.2, EP300, FRYL, FAM78B, NOTCH4, TTC28-AS1, SLC35D3, KCNQ2, KMT5B, SGSM2, ALG6, RNU6-268P,
NUFIP2, SMPD1, TPM3P9, RAPGEF3, ITPA, AL050320.1, TBC1D23, AC005332.4, ENSG00000270024, CNPPD1, USP3, IFT80, CSGALNACT1, KBTBD6-DT, MAST2, FGF13, SKA2, ECT2, ENSG00000223595, ZNF501, ACOT9, LYSMD1, MANEAL, PGBD5, ENSG00000270705,
SYCP2, POMT2, NFKB2, SNAPC2, GCSHP5, AL162258.2, AGAP2, IL13RA1, BLTP3B-DT, TMED7-TICAM2, TICAM2, PBK, NT5E, RGMB-AS1, ENSG00000257078, RNA5SP174, RMND5A, MIR193BHG, HM13, NCAPD3, GINS1, TBCK, LINC01227, CELF3, KCTD11,
SPATS2L, PKIB, PRKRIP1, IREB2, CSGALNACT2, GRAMD1A, MED7, PARK7, LINC01772, ATF7-NPFF, TMEM130, C3orf86P, EDC4, CPTP, ASB6, TIMM9, COQ7, GLTPD2, ARHGAP15, STT3B, ENSG00000256276, TVP23A, DDIT3, LCAT, ENSG00000248101,
EGFL7, SORD2P, GLTP, SCUBE1-AS2, RPL41, CXCL16, KCNIP4, CPSF6, DRC3, KLHL2, DGCR6L, MEMO1P4, GPX4, ZDHHC17, ENSG00000272277, CACNA1H, ENSG00000243479, ENSG00000203709, DNASE1L3, SHARPIN, MPHOSPH10, ENSG00000249572, CHSY3, SLC35G1, CLPB,
TMEM127, RIT1, SAR1A, TMED4, SZRD1, RAC1, DAP3, ASTE1, NPB, APCDD1, TSLIG2, DMAP1, RBBP5, NUDT5, STK4, MIR3147, C12orf56, BHLHE40, WDTC1, PGAP4, LSM7, LOC124905119, ENSG00000254536, MCAT, DMXL1,
FDXR, RAPH1, ENSG00000229435, WFS1, AP1AR, KLHL8, PEX13, C5AR2, ZNF66, DDOST, STAT5B, MIR5787, AC136698.1, BTBD19, IGFBP5, LINC01305, SLC25A28, MISP3, AC009065.6, FARP2, ZDHHC1, PPP2R5A, ACTL6A, FAM174B, KCTD2,
UBR3, NINJ1, PSMD10, H2AC20, TULP2, CYP20A1, CLDND2, SRGAP1, AC090115.1, FAM91A1, SEPTIN11, HIPK1, ENSG00000236208, PHF5A, ENSG00000188086, ENSG00000258311, TMEM200A, PSMD8, ENSG00000119812, TXNDC5, RTCA, FGL2, PYM1, AC092171.4, HECA,
MAP1B, GPR176-DT, GABRD, RANGAP1, ATXN2-AS, CAMK2G, MAFK, PTGES3L-AARSD1, AP006287.2, HARS1, TNS3, CHD9NB, LOC100422418, AXIN1, ZNF333, JMY, ENSG00000227946, ENSG00000254067, DISP3, DECR1, SORT1, ZNF143, MTFP1, HOXA-AS3, GJC2,
ENSG00000259747, WWOX, NTAQ1, CASC9, ENSG00000254027, RN7SL688P, NEDD9, CENPV, SNRNP70, FOXJ3, REEP6, CBX4, ENSG00000269547, AC100793.2, RNY1P10, FBXL18, ACKR2, DNAJC5, COPS8, LUZP1, LOC124901582, FALEC, HACD2, ZNF687-AS1, ZYG11B,
ARHGAP10, NUCB1, VAMP7, HSPA14, MAMDC4, AC100847.1, OLFM1, GTF3C2-AS2, ENSG00000261431, WDHD1, ENSG00000271002, WDR35-DT, MCAM, ENSG00000229334, FKRP, AC007780.1, MRPS18C, MT-ND2, EIF5, CNNM2, RIOX2, ENSG00000256500, AC139530.1, ZNF652, TAF1B,
TTYH3, CARNS1, ELOC, HYLS1, GAREM2, WDSUB1, MRPS14, ZNF33B, CPNE7, TIMP3, ENSG00000224157, FHL2, COL20A1, MGAT5B, Z98884.1, MELK, MAP3K8, RASSF8, SLC38A2, RNVU1-23, ENSG00000228327, ZNF439, WDR87, RGL3, ENSG00000249069,
GTF3C6, ENSG00000229167, ENSG00000271888, CRADD, MCF2, CDYL2, ENSG00000269403, PSMC4, ENSG00000264245, ENSG00000246323, ALOX5AP, CRYBG2, PHLDA1, COL5A3, SNX2, MMP15, SPOCD1, ENSG00000271220, CDK13, HENMT1, AL137078.1, RPL32P27, EIF2B1, EXT2, ENSG00000259788,
STAR, PGM5P3-AS1, ENSG00000279329, ENSG00000280417, NANOS3, SEC22B, STAG1-DT, CBX3P2, ENSG00000225511, ENSG00000202360, ENSG00000257221, RN7SKP192, PRKCB, APBB1IP, DYRK4, ZNF695, CEP104, MLKL, HCFC1-AS1, IFT46, CATSPERQ, IVD, RUNX3, KANK2, RIN2,
CYSRT1, HOXB7, MRPL53, GSK3B-DT, ST6GALNAC2, AAMDC, CGGBP1, MED22, ENSG00000227706, FBXW9, TEN1-CDK3, ENSG00000217643, ZPBP2, ZC3H11A, DNPEP-AS1, SLC16A11, REL-DT, ECE2, RNH1, SLC38A2-AS1, NOS1AP, RNA5SP481, SLC44A1, TSNAXIP1, SLC11A2,
TMEM220-AS1, IL13, AL512598.1, TEPSIN, BRWD3, R3HDM4, ENSG00000248999, SDAD1, RMND1, MSH3, FOLR1, ENSG00000236643, TAF1C, DGUOK-AS1, B4GALNT1, ATP1A3, AC026202.2, TNRC18, RDH11, MEX3B, AC242426.3, FAM187A, PELI3, PPP1R15A, SETDB2,
BLK, LOC124900179, ATMIN, SNRPC, MCIDAS, NDUFB7, VAMP5, ENSG00000245468, GATA6-AS1, DMD, VRK2, KRT18, FAUP3, NEK11, PTCD1, LRCH4, DDB2, TEDC1, PKP3, PIAS4, NELL2, KRCC1, IL12B, LEF1-AS1, MPO,
PTPN4, PTGER4, ZP3, LINC02352, AVIL, MIR1249, LIN7B, CLASP1, NCAPH, HELZ, ENSG00000228218, SLC2A8, SLFN11, C8orf82, ADK, DR1, AC010327.5, ZSCAN10, SEPTIN7P11, ENSG00000203307, MARCHF10, THOC6, ENSG00000273167, TMEM67, GPR156,
ZNF827, ENSG00000263020, CU104787.1, LAT2, BNC2, MAPKAPK5-AS1, ENSG00000266373, MARVELD3, ENSG00000277994, KIF18B, TBC1D30, TSC22D2, CFAP69, PROS1, AL513523.4, TLCD3A, GPC2, DENND1C, SESN1, ID1, ATR, ARF4, TMEM184C, DOCK8, AP001107.2,
APOB, RENBP, CTSO, DUX4L18, MIR326, EIF3E, ENSG00000256100, SLC39A14, MMP25, LINC02898, ITFG2, VPS52, SOCS5, USF2, MSX1, SPACA3, USF3, TXNDC2, RMDN2, FBXO15, NDUFAF2, POLH, AGO2, TDP2, FAM86DP,
EDIL3-DT, ADAM33, TEX10, NCAPG, AC026124.2, JKAMP, B3GALNT2, ZKSCAN5, ARL3, HEXA-AS1, HELB, USP28, MAP3K12, BDP1, CYP4A11, CENPB, HCN2, NUDCD1, AC010976.1, MTCO1P39, MYO1E, LINC01586, HNRNPA1P49, ENSG00000270419, ENSG00000237276,
AC131212.1, TYW3, FMR1-AS1, XRRA1, ITGA4, ZSCAN5A-AS1, RANBP10, ENSG00000267312, API5, LINC02762, ENSG00000280104, CFAP100-DT, PTHLH, LRRC8D, TCERG1, ZNF107, ENSG00000249085, CCDC97, ENSG00000260261, RALGAPA2, PSMB6, CD101, LTBP4, CD68, SDC4,
ENSG00000176912, ENSG00000227406, PDK3, AC012507.3, LINC03015, MED13, PIEZO1-AS1, TEF, SENP1, ARCN1, ZBTB10, SAMSN1, ZMYM6, FAM86HP, ZNF629, SRC, POPDC3, ADAMTS15, ENSG00000267778, KDM4D, TICAM1, KBTBD11-AS1, AC119427.1, ENSG00000231169, TRAP1,
RRS1, ENSG00000261423, PSRC1, FBXO11, DCAF6, ASH2L, AC009950.1, AL136141.1, PRSS30P, SCN4A, METTL23, MAIP1, ZFAT, C5orf34, SPATA33, ENSG00000268804, TYSND1, FAT1, AC091564.6, LINC02875, SIK2, LONRF1, LPIN3, SLAIN1, ARHGEF2-AS2,
KDSR-DT, IFFO1, PFN4, H2BC7, ENSG00000260782, ANLN, CFAP92, ANXA2R-AS1, YARS2, PDZD2, GOLT1A, ENSG00000274259, AL158151.3, ENSG00000278678, SETD3, SLC26A2, RPL26L1-AS1, KIAA2013, TIMM21, IDI1, ZMYND19, ERRFI1, PLXNA2, CD46, ENSG00000270842,
ADORA3, MTHFD1L, MIR5087, MT-ND4, INTS5, LINC02015, ANKRD13D, RING1, ENSG00000229273, FARSA, MIR4674, MRTFB, UBR4, GAPDHS, KDF1, TRAF3IP3, LGMN, CASP10, AC022613.2, NEUROG2, TMEM200B, NDUFA10, SERINC3, LOC124904890, CYP2B6,
LOC105372165, COL8A2, ENSG00000266904, ENSG00000279040, ENSG00000227492, ELP2, LOC105371773, TTF2, IGSF3, BEND7, BRME1, LTB4R, AC090630.1, TCF7L2, RPL10A, ENSG00000212127, RNA5SP408, SYN3, CSNK1G2, EID1, SMAD7, AF131216.4, GABRB3, AC108134.2, IRAK4,
FOXL2NB, RNFT2, CAPZA1, PANX2, ARFGAP2, DPEP2, TRIM27, OAF, NFIC, LOC105372295, STX8, MIR4258, ENSG00000270330, CCNK, FOXC2, ALMS1, CDH24, B4GALT4, PRR7, CAMK1, FAR2, DPYSL4, ENSG00000260572, RORC, LOC100419293,
FURIN, LOC105374655, VEZF1, WDFY1, BRD1, AP3M1, H2BP6, SEL1L3, OLFM2, SNX17, DTYMK, TEX46, ZXDC, COPZ1, VAPB, JTB-DT, ANK1, EPS8L3, AC117498.1, FSTL3, STAG2, CD44-DT, PLPBP, KRT13, SRRM3,
TMEM222, SNHG18, TFAP2E-AS1, C1QL1, PEX14, ZNF749, EDEM3, ZNF691, CUL4B, EFEMP2, FBXL16, SNX11, DECR2, MRPL24, OTOP2, AC022973.4, AL049780.2, ZCCHC18, LINC03062, AURKC, DAZAP1, CCT6A, AC015871.4, STAM2, MIR4634,
RSPH1, NUTM1, CA8, PCYOX1L, CNGA1, TLL1, ME2, CYP2A7, SAV1, COP1, DIP2B, PRRC2A, ENSG00000279631, FAN1, KRABD1, ENSG00000283141, LOC124903670, FOS, FGF11, ENSG00000273142, SLC25A19, UBE2B, TAX1BP3, ZNF513, HIBADH,
NKAIN3, MXRA5, NRAS, URGCP, TBC1D2B, PEAK1, MYO9A, TTC7A, ENSG00000235369, GALNT12, CNOT10, ENSG00000179362, KLF7, ENSG00000261832, PIGO, ENSG00000283299, SCAMP4, ATP6V0C, PCDHAC1, KLHDC2, LNC-LBCS, NELFCD, ERP29, NCOR1, PCDH10-DT,
LOC100420879, BEGAIN, LOC101929566, FAP, BROX, PPP4R3B-DT, RECQL4, ETV3, JPT2, CRYGN, IDS, ENSG00000228918, SERP1, ENSG00000258774, MEGF6, TMEM190, TSTD3, RN7SL14P, MYL12A, TECPR1, PRIM2, LOC101927018, LINC02210, COG7, MEIOC,
EN2, EPB41L5, ITPKA, DDX51, APPL2, AC009511.2, CDC23, PLGLB1, SPART, TNS4, ACVR2A, VAMP1, PASD1, CASP5, ENSG00000238045, TMEM68, ENSG00000253917, NDRG2, NIPA1, IMMP1L, EEF1D, POMP, HACE1, IST1, MIR3646,
HOXB3, SLC66A1, COPG1, PGAP3, SMG8, ENSG00000259677, PHLPP1, MGST3, RIOX1, HES1, TRAIP, KDSR, PLCXD1, FNIP1, EGR2, RPL23A, MEN1, ENSG00000261002, RASAL2-AS1, C17orf114, ING2-DT, CDH1, ACKR1, CIC, C1GALT1C1,
C18orf54, LRTM2, CKAP2L, RBIS, LINC01843, ODR4, RNU1-151P, EPS8, ENSG00000227540, PROSER2, ENSG00000259157, ABCD2, TP53, CDIPT, MTRF1L, H1-2, ACAP2, FAM53A, G6PC1, AC068205.2, MIR3180-5, ENSG00000267552, EPOR, FMO5, AC135048.3,
SLC60A2-DT, LOC105376314, THG1L, ZGRF1, CALY, TLR4, AP001160.3, PLD6, CELA2A, CCL3, RNPC3-DT, FCHSD2, DUSP15, TRMT6, LINC00908, ST6GAL2, TRAF3IP2-AS1, CYB5R3, HDAC1, FLOT2, TMEM186, ITPR1, MPLKIP, RNF19A, MAMLD1,
THPO, C2, FBXO4, SKP1, LPGAT1, RTTN, ENSG00000234174, GDI2, HSCB, TTC21A, ENSG00000280440, ENSG00000279083, MAF1, CCDC167, SLC9B2, SETD4, RIMOC1, PTGS2, AL133467.2, ZBED4, HSD11B1L, CSNK1G2-AS1, LYRM7, LRRK1, SESN2,
MFNG, PIGB, ENO2, METTL8, RPS2P37, ITGA2B, ZSCAN1, CCDC127, RASL10A, LOC105372988, IBA57-DT, ICAM5, FTSJ1, AC021491.1, MIR155HG, FBXO28, PECR, STAT4, MXRA8, SAXO1, TMEM259, RALY, GSTZ1, TRIM69, HMGN3,
ENSG00000254842, CDV3, SAP18, FIRRM, ATP10A, ENSG00000245526, MIR4497, LOC105371734, NCK1, CCNL1, AL590666.3, ENSG00000279283, ENSG00000272410, TMEM243, ATG13, H2AC6, FLT3, H2BC8, SLC2A11, PPP1R37, FXYD5, NSD3, DDX11, QPCTL, TSPAN33,
ZNF79, CCRL2, MIR3143, CORO1B, CLPTM1, ENSG00000257129, SMARCD1, TOMM20, IL6ST-DT, BAG5, TMEM165, ATG4B, RUFY1, CIMAP2, H2AC25, PSD3, TVP23C-CDRT4, PRKAR2B, FAXDC2, SUSD3, RGS14, SERPINA6, CLDN7, CATSPERD, FAM66B,
MKNK2, MIR4281, OGFR, FAM89A, AC093752.2, C20orf204, LINC01694, CNPY2, TNPO3, PRKAA1, ZNF674-AS1, ENSG00000249669, RMDN1, KIF7, TGFBR1, UBE2Q2P1, MTIF3, SCAND3, GPR37, DHDDS, MIR210HG, TMEM79, GTPBP3, WDR47, MYRF,
KLHL6, PIWIL2, COX5BP2, WDR46, RCOR1, AC020913.1, KCNIP2-AS1, CCNE2, PPP1R12A, SS18L1, LSP1, ADGRG7, YTHDF1, ZNF581, LINC01703, ENSG00000227799, LINC01711, INO80, ADGRF3, TMEM219, NPTX1, TNS1, SPTBN2, AC025262.1, RN7SKP168,
DCLK1, PGPEP1, NACA, TTC9C, ENSG00000250622, NDST1, RAD1, PROCR, AMACR, ENPP3, DPY30, DDX59-AS1, PHLDA3, ZNF622, RSRC1, ENSG00000276528, SLC25A36, ENSG00000115239, KATNBL1, ISY1-RAB43, FOXK2, GIMAP1-GIMAP5, ARL6IP1, USP8, ZNF362,
AL163953.1, PSMD6, NAA20, ENSG00000228288, FBXO25, NKD2, ENSG00000228323, NEK8, ENSG00000277465, HMCN2, RASAL1, PAF1, AC074011.1, PAX3, VANGL1, P3H4, WDCP, AL160291.1, TIMM50, PRR13, PI4K2B, LOC100506235, NCAPG2, TTC38, ENSG00000232332,
SH3BP2, TDRKH-AS1, TLE3, GPR55, ARHGEF2, FERMT2, KRT8P12, TWIST1, STXBP1, FRS3, SMYD4, TNFRSF10B-AS1, SNHG12, AC122719.2, CDCA5, IKBKG, BASP1-AS1, HOOK3, RAC2, FOXO1B, SELENBP1, ENSG00000246877, ENSG00000267001, AC126118.1, CZIB-DT,
SF3A2, AC044873.1, SACK1D, ENSG00000279599, TERB1, ENSG00000226900, SNX27, LOC101927495, CR1, LAPTM4B, NPAP1, LOC105369167, LRP1, SORCS1, SIGIRR, RAB5A, LINC01339, STARD9, ZBTB49, PHGDH, ENSG00000257433, GTF3C2, VARS1, PIAS1, INTS12,
NECAP2, GPR160, RWDD3, XPO4, PIK3CG, FGD5P1, PEX39, SP4, OSBPL1A, AGPS-DT, ALG1L1P, CAND1, ENSG00000266302, AKIP1, ENSG00000225938, ENSG00000259685, HSPB1, HTR7P1, OCIAD1, MPZ, ZFP62, ZNF2, TALDO1, KRABD4, PPP2R1A,
STK3, KIF21A, FAM86EP, CD9, AC027307.1, IFIT3, ENSG00000239985, HCCS, TPPP, RNU7-1, MPST, PDLIM2, IQCE, OVCA2, PHF3, PBX3, NDUFV3, KREMEN2, ADAMTS3, LINC02139, GPATCH2L, MSH5, ENSG00000267699, ENSG00000260774, SHBG,
MCM7, AC008764.7, FAM199X, LOC124900262, PRKAR1A, GZMM, DNAJA4-DT, ZCCHC14, ENSG00000261147, MOB1B, GDF5, ENSG00000280225, PMF1-BGLAP, HMGN5, WASF2, TP53INP2, PNMT, AIG1, LOC101929268, FPGS, NYNRIN, ABTB1, ENSG00000279119, NPHP3-ACAD11, ACVR1C,
MIR4261, ISY1, MRPL40, ENSG00000224786, LOC124904544, DST, DGKQ, ZNF514, ENSG00000225864, NUP50-DT, TOP2A, RPA1, C7orf57, DPH5, EN2-DT, LYL1, PDHA1, PI4K2A, MCOLN1, H3-3B, RSF1, HS6ST1, BIN1, POLE4, ENSG00000270513,
ZFYVE21, SOX9-AS1, KIRREL3, JAZF1, CACNB1, AC009271.1, RAB11A, TSPAN8, ENSG00000229988, SPTSSA, PLXDC1, ARHGAP32, TMEM71, NUP93, CEACAM16-AS1, ANKRD9, RECQL5, PNPLA3, AL137802.2, PSMC6, GANC, ANGPTL4, KAT8, FAIM, RAB28,
PRKCZ-DT, PPIL4, COA4, RAB11FIP4, ARHGEF9, ENSG00000240935, LINC01013, G6PD, LPP, CCDC152, NFIX, HID1, Metazoa_SRP, LBH, LRRC75A, F3, MIR8061, SLC37A1, CYBA, NCBP2, VWA8-AS1, RNA5SP155, PPAN, AL451085.1, DOK4,
ENSG00000276048, EXOSC9, RNU6-1160P, SLC35B4, KLRG1, DUSP7, GLI3, RBM26, ORC3, TRIM8, COBL, AC131235.3, TADA2A, UBA2, UBE2J1, CARMIL1, ENSG00000277142, PARVB, B3GALT4, ENSG00000279065, ATRNL1, DEGS2, COX14, XPC, ENSG00000273796,
HOMER2, CCDC24, RALGPS2, ENSA, DHX34, ENSG00000228201, LY6L, RAMAC, TMEM200C, TCTN1, IFT140, AC145207.1, ELAC1, ZNHIT6, ATP11C, CDCA7, PFAS, EDEM2, PET117, FH, RPL35, PKMP3, ENSG00000228236, IFT54, LINC02154,
MRNIP-DT, HFM1, NEUROG3, CKS1B, AMIGO2, SRRM2, ERBIN, TMEM254, KIAA0930, FLVCR2, RNASEH2C, CCDC85B, CTDNEP1, SLC35B2, UBE2O, ATP6V0D1, APH1B, CORO6, DPH6-DT, IP6K1, EZH2, DNASE1L1, WASHC2C, DAO, AC005828.5,
ENSG00000259709, SLC25A44, ENSG00000261717, CACNA2D2, PDCD4, MRPS16, NFATC1, ARID3B, MAP3K15, SPRYD3, AC069209.1, BAG2, HEXA, ENSG00000223669, ZNF224, BCORL1, MTCO3P12, ENSG00000272205, FAM240C, TBCD, ENSG00000225762, BMP8A, MSL3P1, LCA5L, AC073283.2,
WWP1, DNAJC7, RND1, STON2, PEMT, ABAT, RNF152, UFSP1, LARP7, MFF-DT, CDC34, NFE2L1-DT, OSGEP, STOX2, CFLAR-AS1, MARF1, AC104662.2, USP11, METTL17, MYO18B, RPS8, ALX4, GSDMB, LINC00958, PRKAB2,
ENSG00000258507, TK1, KMT2C, ENSG00000105793, NCOA3, LIPT2-AS1, RAB7A, RNU6-964P, MRPS35, LENG8, PLAC8, ANKRD36, MRPL32, AL390760.1, CISD2, ACOX3, ANKRD2, AC034102.3, NLRP3, ENSG00000244076, POLR3H, MIR4665, LHX2, EMP2, LINC01484,
MIR193A, ABCB10, AC011500.3, ETHE1, OTULIN, AL022328.3, USO1, ABCG1, WDR13, RNU6-570P, MTHFSD, ENSG00000229931, STARD7, ACVR2B-AS1, AC011632.1, GMFB, LINS1, NCAPD2, MT-TD, IPO11, TMBIM6, C15orf61, ODF2L, LRPAP1, PDGFA,
HNRNPF, AL121796.1, LAP3, ANKRD24, RPL34-DT, RORB, SNORD118, JRKL, HMGXB3, ENSG00000270504, LOC124904613, ENSG00000196741, ENSG00000229497, ENSG00000271200, ACO1, ITGB4, H4C11, WDR20, PRKCE, LINC00339, ENSG00000204055, CDC20, ZFPL1, AAAS, PIN4,
RGS16, CYFIP2, IL1R1, RNU6-951P, FBXO2, COPZ2, AMN1, VAV3-AS1, LOC389199, RPL36A-HNRNPH2, ENSG00000245281, PRPF39-DT, FMN1, ZNF619, LINC01446, ENSG00000258404, CDHR3, TLDC2, AC009133.2, TNFSF13, MIR3188, ARMC1, FAM131B, BCDIN3D, RGS20,
MICU2, C19orf25, ENSG00000230322, NRGN, MIR4769, ENSG00000223725, ABCC5, UBTD1, CIZ1, TMCC1, GDAP2, AP1M2, ATF1, LHFPL5, SPTBN4, DCAF8, RAB3IP-DT, AC106795.5, DOP1B, NPPA-AS1, CLDN10, FLT4, ELMOD1, UTP3, MARK2,
SBF2-AS1, LOC105370532, ENSG00000249494, ENSG00000260669, GPATCH4, UBE3C, KCNS1, ENSG00000279925, SYNGAP1, ALG5, CYP4V2, AL392046.1, ETV5, NTF4, MYOF, HR, CMC2, KLHDC9, ADCY9, SAT1-DT, DCLRE1A, MTREX, C1orf198, AL513211.1, RPL21P31,
MIR210, AC084262.1, MT-TY, SPATA7, ART5, ENSG00000197943, ZNF426-DT, RPS2, SCARNA16, HOXA1, CALB2, ZFYVE9, PPFIBP2, TBC1D15, MRPS33, PGD, TMEM221, PTK2B, STAMBPL1, SERPINF2, ACOX2, RNF183, ENSG00000234832, PCDH1, AC008569.1,
NECTIN3, TRIM9, GPNMB, RPAP3, ENSG00000223635, BCR, SULT2B1, AC009560.1, SNORD48, MCOLN2, USP54, ENSG00000259595, FEZF1, ZNF516-DT, AP002770.1, RHPN2, TMEM120A, AP001160.2, RNF14, ING5, OTUD4, SIRT6, IRF2BP1, SNORA11F, CPSF2,
NDUFV1, NR4A3, CD226, FOXJ2, NEMF, NTNG2, ENSG00000231808, DMKN, FGD5-AS1, NKRF, RCCD1, ACAD9, SRCIN1, LMO2, KDM3B, ABLIM1, RPGRIP1L, HTR5A, PSMB5, A1BG, ANP32A, SAMD5, ENSG00000228175, WDR5B-DT, KAZALD1-DT,
ENSG00000223495, HSPE1, ATP6V0A1, SRRD, SIDT2, DNASE1L2, TBX3, SFMBT2, SUV39H2, BBC3, CTH, UBE2V1, LINC02980, HSP90B2P, INSIG1-DT, ATAD1, PCM1, TSPOAP1, CADM2, CACNA1A, GNAO1, BID, CXCL2, HMBOX1, HNRNPH1,
PJA2, PUDP, XAF1, PI4KB, DHX32, AL135960.1, GSTM5, DNAAF9, DNALI1, SLC75A1, ITPKB-IT1, DDX27, LAS1L, AC005746.2, CCDC28A-AS1, MCOLN3, AC074050.2, AC004257.1, HTR1B, OSTM1, LIMA1, AC027801.3, DDO, TM9SF4, DPP9-AS1,
GOSR1, GNPTAB, FLOT1, ENSG00000273331, SIN3A, PASK, MYO1B, SLC12A8, TFAP2A, OLIG1, DXO, DARS2, FASTKD2, AC022182.1, TUG1, SLC12A2-DT, BCS1L, GALNT8, NUP37, RNU7-27P, ENSG00000258285, PEPD, ENSG00000279691, ATOSB, DENND5B-AS1,
TBXA2R, ENSG00000259354, WASHC4, CDC14A, CLYBL, HLA-C, SNHG21, PITPNA, NPHS1, ZNF43, AL352984.1, JAKMIP1-DT, ID3, ANKRD11-AS2, EDRF1, RNA5SP378, NCLN, LRCH3, CDKN2C, POLR2I, LINC01410, POLR1G, SNHG4, ISCA1, LINC00847,
UBE2G2, AMBRA1, AC005785.1, MTLN, UNC45A, EP300-AS1, DUSP23, EPC2, MLPH, INSR, AC091965.1, SLC15A4, ZNF44, CHD6, AZI2, PDGFB, TMEM62, DUSP2, SEC24B, SON, CCDC126, CYP46A1, KIF13B, RND3, GPATCH11
